Organism: Mus musculus
Source: miEAA, miRTarBase mature

microRNAs (1):
- mmu-miR-425-5p

microRNA set: Kctd2
